# autosomal recessive congenital ichthyosis 14

Organism: Caenorhabditis elegans
Source: Alliance of Genome Resources disease annotations
Evidence codes: IEA electronic annotation

An autosomal recessive congenital ichthyosis that is characterized by lamellar ichthyosis, ectropion, eclabium and hyperkeratosis that has material basis in homozygous or compound heterozygous mutation in the SULT2B1 gene on chromosome 19q13.

Associated genes (1):
- ssu-1 (Sulfotransferase ssu-1): implicated via orthology, IEA based on SULT2B1 (Hsa)

Identifier: DOID:0080258
Synonyms: ARCI14; SULT2B1-RELATED CONDITION
Parent terms: is a autosomal recessive congenital ichthyosis
